Organism: Homo sapiens
Source: Probes & Drugs

Targets (11):
- ALPG (alkaline phosphatase, germ cell): biochemical pActivity 5.92
- ALPL (alkaline phosphatase, biomineralization associated): biochemical pActivity 5.07
- FBXO3 (F-box protein 3): biochemical pActivity 4.95
- FFP: biochemical pActivity 4.1
- IAP: biochemical pActivity 4.3
- KMT2A (lysine methyltransferase 2A): biochemical pActivity 5.55
- MEN1 (menin 1): biochemical pActivity 5.55
- PLAA (phospholipase A2 activating protein): biochemical pActivity 5.6
- POLB (DNA polymerase beta): biochemical pActivity 5.35
- PTPN11 (protein tyrosine phosphatase non-receptor type 11): biochemical pActivity 5.3
- RORC (RAR related orphan receptor C): biochemical pActivity 4.9

Compound: ML095 Analog
